Organism: Canis lupus familiaris
Source: Gene Ontology annotations
Aspect: biological process
Evidence codes: IEA electronic annotation

Genes annotated directly (3):
- ERRFI1 (ERBB receptor feedback inhibitor 1): involved in, IEA
- FOXJ1 (forkhead box J1): involved in, IEA
- RCN3 (reticulocalbin 3): involved in, IEA

Further genes annotated to more specific terms (3):
- NFIB (nuclear factor I B)
- STRA6 (signaling receptor and transporter of retinol STRA6)
- WFDC2 (WAP four-disulfide core domain 2)

GO term: lung epithelium development
The biological process whose specific outcome is the progression of the lung epithelium from an initial condition to its mature state. This process begins with the formation of lung epithelium and ends with the mature structure. The lung epithelium is the specialized epithelium that lines the inside of the lung.
Identifier: GO:0060428
Synonyms: pulmonary epithelium development
Parent terms: is a epithelium development; part of lung development
Child terms with annotated genes: lung epithelial cell differentiation (2); alveolar primary septum development (1)
